# regulation of caveolin-mediated endocytosis

Organism: Macaca mulatta
Source: Gene Ontology annotations
Aspect: biological process
Evidence codes: IEA electronic annotation

Any process that modulates the frequency, rate or extent of caveolin-mediated endocytosis.

Genes annotated directly (1):
- SRC (SRC proto-oncogene, non-receptor tyrosine kinase): involved in, IEA

Further genes annotated to more specific terms (3):
PROM2, UNC119, CLN3

Identifier: GO:2001286
Synonyms: regulation of caveolae-dependent endocytosis; regulation of caveolae-mediated endocytosis; regulation of caveolin-dependent endocytosis
Parent terms: is a regulation of endocytosis; is a regulation of vesicle-mediated transport
Regulates: regulates caveolin-mediated endocytosis
Child terms with annotated genes: negative regulation of caveolin-mediated endocytosis (2); positive regulation of caveolin-mediated endocytosis (1)
